Organism: Homo sapiens
Source: ChEA3, Enrichr query co-occurrence library
Content: the 300 genes that most often appear with the factor in gene lists submitted for enrichment analysis

Co-occurring genes (298):
DDR2, DLEC1, CYP1B1, PRRX1, PTP4A3, COL1A1, PXDN, PDGFRA, EBF1, COL1A2, CXCL12, SIX1, OSER1, SERPINB8, COL3A1, TWIST1, EGR1, ANK1, CXCL10, TINAGL1, THBS2, FBN1, TBX18, THBS1, MAFB,
COL12A1, SLIT2, FLRT2, NPRL3, POSTN, TGFBR3, LPAR1, NR2F2, BHLHE40, COL5A1, KLF4, IGFBP5, IGFBP3, DCN, FN1, LOXL2, EBF3, CDH11, MEIS2, MME, PITX2, CCN1, FGFR1, COL6A3, FOS,
EPAS1, GHR, LOX, FLNC, ZIC1, PCDHB16, COL5A2, NID1, SHOX2, SERPINF1, PDZRN3, EFEMP1, FOXC1, WNT5A, AURKB, COL8A1, PLPP3, MEF2C, SLIT1, MGP, TIMP3, EMP1, TGFBI, CCN2, SOX9,
LRIG1, COL4A1, ADAMTS1, SLC38A4, TGFB2, NFIA, COL4A2, EBF2, CACNA2D1, HHAT, NR4A2, PTGS2, PDK4, VCAN, NCOA3, GLIS3, FST, KCNMA1, GRB10, MSX1, ZFHX4, JUN, SFRP1, CAV1, VSIG2,
ACTA2, CCDC80, MECOM, SVEP1, TNS1, SFRP2, FBLN2, IRX3, TNC, TBX3, KIF26B, AKAP12, SULF1, MN1, NFIX, NFIB, SERPINE2, SERPINE1, EYA4, OLFML3, DPYSL3, GPC6, VGLL3, ATF3, LPL,
DUSP6, BGN, LUM, SNAI2, CAVIN2, CFH, EGFR, COL14A1, RUNX1, TWIST2, DPYSL2, COLEC12, MLF2, ADAMTS5, CYP26B1, NELL2, OSR2, COL6A2, INHBA, HOOK2, ANGPTL4, MMP2, IRS1, ZEB2, PXMP2,
IGFBP7, RBMS3, CXCL14, RORA, ZBTB16, NRN1, THBD, ADAM12, ALDH1A2, MEIS1, FSTL1, PCDH7, HSPB8, MEOX2, GATA3, CCL2, ACTA1, SGK1, MRC2, SORBS2, ENPP2, CXXC1, EGR2, LTBP1, PLPPR3,
FMOD, DKK2, COL6A1, BDNF, MRTFA, PCOLCE, CDH13, GREM1, PRDM16, ERRFI1, TENM4, LOXL1, AEBP1, ITGA11, ANGPT1, HTRA1, ETS1, LAMA2, EPHA3, SMOC2, CNTN1, IGF1, ADM, ZFHX3, HOOK1,
CDKN1A, IGF2, HIC1, GLI2, CD34, COL11A1, FOXF2, FBN2, IL1R1, NIBAN1, CACNA1A, EN1, SEMA3C, TSHZ3, COL16A1, PRSS23, LGALS12, OGN, GREM2, NNMT, SMIM29, MYLK, ANXA1, ADGRL2, PCDH18,
H19, LHX2, BNC2, PDE4B, MEST, NTRK2, NR2F1, DCLK1, FOXC2, VIM, ID3, MYOM2, PRDM1, DAB2, C3, CDH2, POLR2D, OLFML2B, PDGFRB, RUNX1T1, GPX3, CPA4, GATA6, MYL9, PTX3,
PMEPA1, ADAMTS2, RUNX2, PTN, TGFBR2, NT5E, KCNJ2, NUAK1, FOXD1, ACKR3, NAV2, NID2, ROBO1, HMCN1, ESRRG, AQP1, PAX9, SYNPO, PPARG, SSPN, LTBP3, SATB2, CEBPD, IGFBP4, HAS2,
DUSP12, NR5A2, SYNPO2, LAMB1, DLK1, ZIC2, GSN, PID1, FHL2, EDN1, CD248, S1PR1, FLT1, GJA1, HLX, SULF2, CRYAB, FBLN5, GAS1, SAMD4A, VCAM1, MAF, LGALSL

Transcription factor: TBX15 (T-box transcription factor 15)
